Organism: Homo sapiens
Source: Gene Ontology annotations
Aspect: molecular function
Evidence codes: IBA biological aspect of ancestor; IDA direct assay; IEA electronic annotation; TAS traceable author statement

Genes annotated directly (16):
- ABHD2 (abhydrolase domain containing 2, acylglycerol lipase): enables, IDA PMID:26989199
- AR (androgen receptor): enables, IDA (part of androgen receptor signaling pathway) PMID:12799378; IDA (part of androgen receptor signaling pathway) PMID:16120611; IEA
- ESR2 (estrogen receptor 2): enables, TAS PMID:10749889; IEA
- NR1D1: enables, TAS PMID:1971514
- NR2C1: enables, TAS PMID:2597158
- NR2E1: enables, TAS PMID:9628820
- NR3C2: enables, TAS PMID:9662404; IEA
- NR4A3: enables, TAS PMID:8570200
- OR51E2 (olfactory receptor family 51 subfamily E member 2): enables, IDA PMID:19389702
- PAQR7 (progestin and adipoQ receptor family member 7): enables, IBA
- PAQR8 (progestin and adipoQ receptor family member 8): enables, IBA
- PGR (progesterone receptor): enables, TAS PMID:10840043; IEA
- PGRMC2 (progesterone receptor membrane component 2): enables, TAS PMID:9705155
- PPARA (peroxisome proliferator activated receptor alpha): enables, IDA PMID:19955185; IEA
- PPARD (peroxisome proliferator activated receptor delta): enables, TAS PMID:1333051; IEA
- VDR (vitamin D receptor): enables, TAS

Genes annotated directly: enables, IEA (9):
- NR3C1
- ESRRB (estrogen related receptor beta)
- ESRRG (estrogen related receptor gamma)
- RXRA (retinoid X receptor alpha)
- ESRRA (estrogen related receptor alpha)
- NR2E3
- RXRG (retinoid X receptor gamma)
- ESR1 (estrogen receptor 1)
- RXRB (retinoid X receptor beta)

Further genes annotated to more specific terms (2):
GPER1, PDE3A

GO term: nuclear steroid receptor activity
A nuclear receptor activity regulated by steroid binding and modulating the transcription of specific gene sets transcribed by RNA polymerase II.
Identifier: GO:0003707
Parent terms: is a nuclear receptor activity
Child terms with annotated genes: nuclear glucocorticoid receptor activity (1); nuclear estrogen receptor activity (4)
